Organism: Caenorhabditis elegans
Source: Gene Ontology annotations
Aspect: biological process
Evidence codes: IEA electronic annotation

Genes annotated directly (2):
- kpc-1 (Furin-like protease kpc-1): involved in, IEA
- ten-1 (EGF-like domain-containing protein;Teneurin-1;Tox-GHH domain-containing protein): involved in, IEA

Further genes annotated to more specific terms (24):
zig-11 mnr-1 ncam-1 syg-2 fln-1 plx-2 dma-1 slt-1 unc-4 mup-2 spon-1 rig-6 lin-11 epi-1 zig-1 rig-3 unc-40 syg-1 mab-20 unc-76 ina-1 cnd-1 madd-2 zig-3

GO term: neuron recognition
The process in which a neuronal cell in a multicellular organism interprets its surroundings.
Identifier: GO:0008038
Synonyms: neuronal cell recognition
Parent terms: is a cell recognition; part of neuron development
Child terms with annotated genes: axonal fasciculation (10); axonal defasciculation (1); synaptic target recognition (3); axon choice point recognition (3); dendrite self-avoidance (9)
